# regulation of ergosterol biosynthetic process

Organism: Schizosaccharomyces pombe
Source: Gene Ontology annotations
Aspect: biological process
Evidence codes: IDA direct assay; IPI physical interaction; NAS non-traceable author statement

Any process that modulates the frequency, rate or extent of the chemical reactions and pathways resulting in the formation of ergosterol.

Genes annotated directly (2):
- pof14 (F-box protein Pof14): involved in, IDA PMID:17016471; IPI with erg9 PMID:17016471
- sre1 (transcription factor Sre1): involved in, NAS

Further genes annotated to more specific terms (2):
- scp1 (Sre1 cleavage-activating protein Scap Scp1)
- hhp2 (serine/threonine protein kinase (CK1 family) Hhp2)

Identifier: GO:0032443
Parent terms: is a regulation of sterol biosynthetic process; is a regulation of alcohol biosynthetic process
Regulates: regulates ergosterol biosynthetic process
Child terms with annotated genes: negative regulation of ergosterol biosynthetic process (1); positive regulation of ergosterol biosynthetic process (1)
